Organism: Caenorhabditis elegans
Source: WormEnrichr library Phenotypes WormBase 2018
Set type: genes associated with a phenotype

Genes (25):
- 21ur-15611 (ncRNA)
- 21ur-8828 (ncRNA)
- bus-10 (uncharacterized protein)
- bus-12 (uncharacterized protein)
- bus-14
- bus-15
- bus-16
- bus-17 (Hexosyltransferase)
- bus-18 (Lysophosphatidylinositol acyltransferase 10)
- bus-19 (VTT domain-containing protein)
- bus-4 (N-acetylgalactosaminide beta-1,3-galactosyltransferase)
- bus-5 (dTDP-D-glucose 4,6-dehydratase)
- bus-8
- bus-8A (Ovule protein)
- daf-14 (Smad-related protein daf-14)
- glf-1 (Amine oxidase domain-containing protein)
- lin-22 (Helix-loop-helix protein lin-22)
- ptr-15 (SSD domain-containing protein)
- srf-10
- srf-2 (Glycosyltransferase family 92 protein F59C6.8)
- srf-3 (UDP-galactose/UDP-N-acetylglucosamine transporter srf-3)
- srf-4
- srf-5 (WAP domain-containing protein)
- srf-8
- srf-9

Set: cuticle carbohydrate surface variant WBPhenotype:0001411
